GO term: phospholipid metabolic process
Species: Xenopus laevis
Database: Gene Ontology annotations
Description: The chemical reactions and pathways involving phospholipids, any lipid containing phosphoric acid as a mono- or diester.
Identifier: GO:0006644
Synonyms: phospholipid metabolism
Parent terms: is a lipid metabolic process; is a organophosphate metabolic process
Child terms with annotated genes: glycerophospholipid metabolic process (131); sphingomyelin metabolic process (3); phospholipid biosynthetic process (105); phospholipid catabolic process (10); farnesyl diphosphate metabolic process (2); isopentenyl diphosphate metabolic process (3); dimethylallyl diphosphate metabolic process (2)
Aspect: biological process
Evidence codes: IEA electronic annotation

Genes annotated directly: acts upstream of or within, IEA (27):
- lpcat1.S (lysophosphatidylcholine acyltransferase 1 S homeolog)
- lpcat2.S (lysophosphatidylcholine acyltransferase 2 S homeolog)
- lpcat4.L (lysophosphatidylcholine acyltransferase 4 L homeolog)
- lpcat4.S (lysophosphatidylcholine acyltransferase 4 S homeolog)
- mboat7.L (membrane bound O-acyltransferase domain containing 7 L homeolog)
- pla2g12a.S (phospholipase A2 group XIIA S homeolog)
- pla2g12b.L (phospholipase A2 group XIIB L homeolog)
- pla2g12b.S (phospholipase A2 group XIIB S homeolog)
- pla2g1b.L (phospholipase A2 group IB L homeolog)
- pla2g1bl.L (phospholipase A2 group IB like L homeolog)
- pla2g2e.S (phospholipase A2 group IIE S homeolog)
- plpp1.L (phospholipid phosphatase 1 L homeolog)
- plpp2.L (phospholipid phosphatase 2 L homeolog)
- plpp3.L (phospholipid phosphatase 3 L homeolog)
- plpp3.S (phospholipid phosphatase 3 S homeolog)
- plpp3l.L (phospholipid phosphatase 3-like L homeolog)
- plpp4.L (phospholipid phosphatase 4 L homeolog)
- plpp5.L (phospholipid phosphatase 5 L homeolog)
- plppr1.L (phospholipid phosphatase related 1 L homeolog)
- plppr1.S (phospholipid phosphatase related 1 S homeolog)
- plppr2.L (phospholipid phosphatase related 2 L homeolog)
- plppr3.L (phospholipid phosphatase related 3 L homeolog)
- plppr3.S (phospholipid phosphatase related 3 S homeolog)
- plppr4.L (phospholipid phosphatase related 4 L homeolog)
- plppr4.S (phospholipid phosphatase related 4 S homeolog)
- tafazzin.L (tafazzin, phospholipid-lysophospholipid transacylase L homeolog)
- XB5961369.S (provisional ortholog of phospholipid phosphatase 3 S homeolog)

Further genes annotated to more specific terms (160):
abhd1, abhd1.S, abhd3.L, abhd3.S, abhd4.L, abhd4.S, abhd6.L, abhd6.S, agpat1.L, agpat1.S, agpat2.S, bpnt1.L, bpnt2.L, bpnt2.S, cdipt.L, cds1.L, cds2.L, cds2.S, cept1.S, chpt1.L, chpt1.S, crls1.S, dgke.L, dgke.S, dhdds.L,
dhdds.S, dpm1.L, dpm1.S, dpm2.L, dpm2.S, enpp2.L, enpp2.S, fdft1.L, fdft1.S, fig4.L, gnpat.S, gpam.L, gpam.S, gpat3.L, idi1.L, idi1.S, impa1.L, impa1.S, impa2.L, impa2.S, inpp1.L, inpp5a.2.L, inpp5a.L, inpp5a.S, inpp5b.L,
inpp5d.L, inpp5d.S, inpp5j.L, inpp5k.L, inppl1a.L, inppl1b.L, isyna1.L, isyna1.S, lipi.L, lipi.S, mppe1.L, mtmr1.L, mtmr3.L, mtmr3.S, mtmr4.L, mtmr4.S, mtmr7.L, mvd.L, mvk.L, nus1.L, nus1.S, ocrl.L, ocrl.S, pcyt1a.L, pcyt1b.S,
pcyt2.L, pemt.L, pgap2.L, pgap3.L, pgap4.L, pgp.L, pgs1.S, pi4k2a.L, pi4k2b.L, pi4k2b.S, pi4ka.L, pi4ka.S, pi4kb.L, piga.L, pigb.S, pigc.L, pigc.S, pigf.L, pigf.S, pigg.S, pigk.S, pigl.L, pigm.L, pign.S, pigo.L,
pigp.L, pigq.L, pigq.S, pigs.L, pigu.L, pigw.S, pigx.L, pik3c2a.L, pik3c2a.S, pik3c3.L, pik3ca.S, pik3cb.L, pik3cb.S, pik3cg.S, pik3r1.S, pikfyve.L, pip4k2a.L, pip4k2a.S, pip4k2b.L, pip4k2b.S, pip4k2c.L, pip4k2c.S, pip4p1.L, pip4p1.S, pip4p2.L,
pip4p2.S, pip5k1a.S, pip5k1b.L, pip5k1c.S, pip5kl1.S, pisd.L, pisd.S, pisdl.L, pla2g4a.L, pla2g4f.L, plcg1.L, plcg1.S, plcg2.L, pld1.L, pld1.S, pld2.L, pmvk.L, ptdss1.S, ptdss2.L, ptdss2.S, pten.L, pten.S, sacm1l.L, selenoi.S, smpd1.L,
smpd4.L, smpdl3a.L, srd5a3.L, srd5a3.S, synj1.L, synj1.S, tmem150a.L, uvrag.L, uvrag.S, vac14.L
